Organism: Homo sapiens
Source: Enrichr library Rummagene kinases
Set type: gene sets mined from supplementary tables of open-access papers
Resource: https://rummagene.com/

Genes (1512):
TUBA4A, PTCD1, TXN, MARK2, NSUN2, MAGOHB, RPS2, ELAPOR1, BRDT, PRPF39, EEF2, EIF4G3, EIF3C, H1-0, DAZ4, CDC40, CWC15, SART1, ZNF622, TUFM, GFM1, CCDC124, RBMS1, RARS2, POLR2K,
TRIM25, SNRPB, MSI2, ADARB1, SEC22B, RBM27, HSPB1, PRKRA, STIP1, EZR, CELF4, RBM20, ERAL1, SEC24C, ZNF593, AKR1C4, PSMA6, MYOD1, SOAT1, CACYBP, ZNF207, MRPS35, CAST, RBM12, WARS1,
RPLP1, MRPL37, POLR2D, EIF1B, HSPA1L, LGALS3, ATP5F1A, LARP4B, HNRNPA0, POU5F1, WDR5, RTRAF, DAD1, PHB1, EIF4ENIF1, SLC25A3, NCBP2L, COL14A1, PNO1, MYBBP1A, ALG13, TENT4B, SNRPA1, POP1, NCBP3,
PCNA, SRRM4, HOXB6, SMG1, ANKHD1-EIF4EBP3, PRDX1, ANP32A, TKT, IPO7, POU5F1B, PSAT1, PTBP1, MARS1, TMEM33, NAP1L1, CDC5L, SERBP1, SRSF10, MRPL20, POLR2L, RRP1, NOL10, RBMX, SLTM, MAZ,
HELZ, LSM14B, NOMO1, RBFOX1, DUS3L, IVNS1ABP, THOC6, NXF1, TNRC6B, HSPA1B, TRA2A, UTP15, RPS18, SND1, KTN1, EPRS1, STAU1, PRDX6, RPS28, FTSJ3, RPL10A, NOC4L, TAF15, UBE2I, FAM50A,
PRPF18, RTF1, SARS2, MRPL13, PTCD2, PHAX, AHCY, MRPS15, ENOX1, RSL1D1, POLR2A, EIF6, PPIE, DAP3, GIGYF2, TARDBP, ZBTB11, CAND1, MRPS27, XPO1, EIF5A, HK2, HNRNPM, XRCC5, FASTKD3,
SRPK3, ZC3H8, SNRPB2, POLR2G, MNDA, DDX10, FUBP3, RBM3, RBM4B, ZNF326, NPM3, PRKDC, LASP1, SCAF11, RPS3A, MDH2, BSG, PATL1, RPL32, HMGB2, PLS3, CDK12, NSUN5P2, TECR, PURB,
KRT18, TOE1, ZNFX1, MRPS28, CAVIN1, RRP15, PPP4R2, ALPP, MRPL10, MRPL11, RPL18A, SEC63, LUC7L3, TBCA, XPOT, RPL8, ENO1, ST13P5, PSMD4, MSN, TPTEP2-CSNK1E, NAF1, WTAP, NMT1, NOSIP,
ST13P4, ZCCHC17, LSM10, TRIM56, LSM7, THOC5, TCOF1, RBM5, CKAP4, RPL13A, EIF4A1, MAGOH, VASP, HNRNPA1L3, H1-10, PGAM1, TAGLN2, RBMX2, CCT3, NOL12, CHCHD1, PTPN1, RNPC3, RPS20, HEXIM1,
DDX23, TSR1, BYSL, DHX8, SRPK1, MTPAP, ANXA7, TDRD3, FASN, MRM1, YTHDF2, SYF2, KHDRBS3, PABPN1, RBM10, ELAVL2, ATP5PO, TRMT112, WDR33, PABPC5, GEMIN7, CFL1, WDR77, SURF2, RBPMS,
GNB2, CELF5, UTP23, RBM14, EIF2S3, GARS1, ZCCHC7, TFIP11, MRPL43, RAC1, ZCRB1, DDX49, HNRNPD, RANBP1, H3C13, CAP1, MRPL4, UBE2L3, CPEB2, MRPL14, MATR3, G6PD, SSR1, ACTR3, GRWD1,
RBM17, EIF2S2, DHX33, CPEB4, CLTC, CPEB3, GTPBP1, NCAPD2, PKN2, BRIX1, RC3H1, SSB, RAB14, SARNP, PHF5A, YTHDF3, LSM2, CHORDC1, ARCN1, SNW1, SNRPD3, SURF4, TXNRD1, CLK3, MTREX,
CPSF6, FMR1, RBMY1J, RBMY1B, PCBP2, PPWD1, MBNL3, NKAP, CDC42, PWP2, SAP18, NUP160, TRMT10C, LTA4H, NARS1, PCSK9, U2AF1, DHX29, THOC3, WBP4, SYNE1, PUS7, RPL26, EPPK1, MRPL42,
ATP1A1, FBLL1, NUDT16L1, DDX50, ZFP36L2, PSMB5, IMP4, MACROH2A1, S100A16, DZIP3, RNPEP, RAVER1, POLR2F, MRPS31, EIF4E, MEX3B, SNRPD2, YWHAG, SMU1, PSPC1, VCP, SNRNP27, GDI2, MRPL45, RPUSD3,
UBA1, G3BP1, SNRPC, ANP32B, CNBP, ALPI, CSTF2, PDAP1, CFAP65, RSRC2, TSLIG3B, MRPL22, CPSF1, LGALS1, HNRNPLL, SRP19, PAPOLB, TNS1, SUPT6H, TOP3B, NOL11, PCDH20, RRP7BP, SNRPD1, ASNS,
SEC61A1, TOP1, LIN28A, PPIL2, GPATCH8, RPS16, ANXA1, ACTB, AARS1, PAFAH1B1, BCCIP, PKM, HDGF, ABCF1, EBNA1BP2, TUBB, VDAC2, PYHIN1, DDX1, IPO4, RPSA2, CPNE3, PARP12, GEMIN5, DHX32,
MDH1, DUT, MRPL54, DAZ1, MRPL41, FRG1, PUM2, ISY1, GLRX3, SCAF1, CLK2, SRSF5, HSP90AA4P, POLR2E, NOP14, WDR83, ERP29, CPSF7, PRAF2, PABPC4, PDXK, SHMT2, UBC, NFX1, CELF2,
UBE2NL, THOC7, DHX16, DHX34, NUCKS1, EIF1, RPS19BP1, MCM3, ADAR, ZMAT5, H1-4, SRSF9, SFPQ, YWHAQ, S100A4, THOC1, YARS2, MANF, HSPA9, VIM, FSCN1, RBMY1F, MRPL39, SNRPN, ANXA6,
ADK, ZMAT3, RACK1, RAP1A, MMS19, ATXN2L, PPP1R8, VDAC1, GNL2, DNAJC21, PPP2CA, RAB7A, LARP1, PCDHGA9, RPL13, RPS23, METTL16, ZC3H10, ZC3H15, DHX38, PRPF4, RNPS1, MRPS12, ARHGDIA, RBPMS2,
ALDH18A1, RPUSD4, PUM1, PUS1, CWC22, SURF6, RRP9, DBR1, SEC23IP, DDX42, RPS26P11, EEF1A2, SRSF1, SDHA, CORO1C, ANXA2, MRPS23, FXR2, SORBS2, BOP1, LRP1, CORO1A, KRR1, MRPL21, IMMT,
APOBEC3F, PRMT7, MRPL3, URB2, TNRC6A, PCF11, ACAA2, DMGDH, ABT1, HNRNPC, LDHA, NOP2, CCT5, RDX, EEF1G, IGF2BP3, BMS1, SLU7, TGS1, PRMT1, FKBP4, PCBP3, KPNA2, NOP16, PGK1,
HNRNPR, SNRNP40, EIF4A2, TSEN34, SRP68, KRI1, DNAJC2, SCG3, DARS1, LRPPRC, NGDN, MYO1C, KPNB1, EIF2S1, TRPT1, POLR2C, RPL29, DSP, CPSF3, SUPT16H, SF3B3, ZCCHC24, ADD1, ZNF385A, CPEB1,
TRMT1L, PRPF40A, APRT, LRRC47, YTHDC1, HNRNPU, SSRP1, DAZ3, TRIM28, RPS15, ZC3H11B, NAA15, RPS27L, UPF3B, SUB1, NCBP2, TRA2B, RBMS3, SCNM1, PEG10, NUCLEOLIN, RBBP6, RPLP0P6, MCM4, DDX18,
LLPH, HUWE1, MAT2A, SRSF6, RPL37AP8, TPM4, EIF5A2, ST13, ADARB2, HNRNPH1, HMGN5, DCAF13, RRP1B, GANAB, TBL2, PAPOLA, MRTO4, UTP11, SDAD1, UBAP2L, TFB2M, RPL19, SRRT, R3HDM1, ACTN1,
NOP58, PPHLN1, LDHB, CHERP, PRRC2C, PTBP2, RBM39, THRAP3, CNN3, L1TD1, POLDIP3, SRSF8, RPL12, RBFOX3, PAK1IP1, RPS14, ZNF638, NME2P1, NHP2, CEBPZ, SUCLG1, FASTK, MTCH2, VCL, YBX1,
UTP14A, FAM120A, BAG4, POLR2J2, SAMD4B, TXNL4A, RPL4, EIF5, EEF1A1, DYNC1H1, AKR1C2, ZC3H7B, CISD2, EIF5B, NUSAP1, SMN2, KIF1C, PQBP1, RPL23, ALPG, MTIF2, HTATSF1, SSBP1, H3C15, NOL3,
NUP155, ZFC3H1, CRNKL1, SMC4, PDCD11, ZMAT2, HMGN2, RPL31, DDX46, NCBP1, WBP11, EIF1AX, MRPS7, RTN4, RPS17, PEF1, ERH, RBM46, RBMY1C, EIF3L, KHSRP, SFXN3, MSI1, API5, HNRNPK,
HSPA5, SLC25A5, TBL3, HNRNPA3, RBM34, FXR1, RPL11, TTF2, CCDC47, NME1-NME2, NAT10, GTF2F2, NKRF, PABPC4L, HEATR1, UNK, MRPL15, SUPV3L1, PES1, ACLY, PPP2R2A, DDX52, RCC2, EDF1, LSM1,
RPS21, EIF4B, MRPL2, SUMO1, THOC2, LARP7, ZYX, HMGCS2, CDC42EP4, YARS1, HDLBP, JUP, ALKBH5, LSM14A, MEPCE, RBM11, CCDC59, SRSF3, PDIA4, BZW1, CASC3, SERPINH1, TEX10, RPL27, EEF1A1P5,
POLR1G, BCLAF1, TIAL1, SEC23A, CCT7, PRDX5, LAMP1, PHF6, VDAC3, EFTUD2, IPO5, ECH1, HNRNPCL2, SNIP1, CDKN2A, SF3A1, PDCD6IP, PHGDH, TENT5A, RBM41, GAPDH, FAM32A, RBM24, EIF4G2, AHNAK,
PRPF3, RPF2, BUD31, BUD23, SPTBN1, RPS3, TCEA1, NAA11, HMGB3, PARP1, APOBEC3D, DHX36, POLR2J3, CSTF3, MAPRE1, RPUSD2, CIRSR, NOL6, LRRC59, CCDC12, PSMC1, RPL26L1, TRAP1, USO1, SNRNP48,
IGF2BP1, ZNF579, ZRSR2P1, ALDOC, MKRN1, SPATS2L, ESS2, CDK11A, TUT1, ETF1, ZFP36, MPHOSPH10, CBR1, WDR6, PRPF40B, RRAGC, USP5, POLR2H, HNRNPCL1, GRSF1, MRPL9, ACTN4, ZNF768, RBM19, TWF2,
SPOUT1, UGDH, HACD3, RPS8, PRPF8, ACSL3, SF3B4, SBDS, HNRNPUL1, RPS5, EIF4E2, MYO5A, SLC1A5, NQO1, PURG, YWHAB, PRDX4, PCBP1, GTPBP4, MYH9, OTUD4, SNRPA, MKRN2, LAS1L, TUT7,
PRPF31, REXO4, APOBEC3B, FAU, PARK7, PPP1R10, GPATCH1, H1-5, WDR46, MOV10, FKBP3, SPTAN1, DDX20, FNDC3A, ZCCHC8, CELF6, SECISBP2L, DHX57, SRSF7, PRPF6, CAPRIN1, DDX54, RPL15, SEC61B, SRSF4,
FAM133A, PPAN-P2RY11, GPI, GSPT1, RPL27A, EIF3D, CALR, ASCC3, CWC25, YBX2, KARS1, XAB2, UTP3, MRPS24, HSP90B2P, ISY1-RAB43, RBM12B, UTP20, H2BC13, VARS1, UBAP2, PGD, RPL9, TRIM71, DHX9,
RBM22, TACO1, MFAP1, VPS35, CLP1, NUDT21, EIF3A, RPS25, RBM15, EIF4H, NSA2, SAFB2, EIF2S3B, OLA1, MBNL2, UBE2D1, R3HDM2, HNRNPCL4, DDX51, MDN1, DPYSL2, USP10, CLK4, IMP3, EIF2A,
GCN1, FCF1, LSM6, NOVA2, HADHB, SRPRB, IQGAP1, NCOA5, HSPD1, CDK11B, SART3, VPS29, RPL5, RPL36, COTL1, CTNNA1, SPATS2, HNRNPH3, DAZAP1, DDX31, MBNL1, TFRC, UCHL5, XRN2, TRMT6,
PFN1, FBRSL1, HNRNPAB, FUBP1, CCT4, HSPG2, PPAN, AEN, SYNCRIP, SRPK2, FBL, SLC16A3, PGAM4, SF3B5, HSPA8, RPL21, RPN1, SSR4, CLIC1, POLR1F, STT3A, PCBP4, DHX35, MEX3D, PPP2R1A,
SRSF11, TRUB2, RPP25, RRBP1, RBM15B, MTDH, ISG20L2, EXOSC2, TNPO1, UBE2N, XRCC6, CHTOP, TSEN2, EWSR1, BUB3, PFKP, EIF3CL, SMC1A, DDX24, CPSF4, PAICS, YTHDF1, TSLIG3A, EXOSC1, RBM25,
HSD17B4, DNM1, DDX47, POLR2J, RPL38, POLR2I, CDK13, WT1, MKI67, SRRM3, CNOT4, DDX3X, PYM1, RRS1, CS, GSTP1, YLPM1, AKAP8, TSEN54, HNRNPA1, JMJD6, ZC3H14, TARS1, HDAC2, NUMA1,
EIF3E, NONO, U2AF2, POP7, RC3H2, LARP4, MEX3A, MRM3, PNPT1, CELF1, IFIT2, PARN, IGF2BP2, TFAM, PDCD7, UTP4, SMNDC1, RBMS2, LYAR, POLR2B, RBM42, RPS6, DDX41, CSTF2T, TCERG1,
APOBEC3G, TPD52L2, DAZL, NMD3, GDA, RTCB, TCF25, HNRNPA1L2, ZNF346, HMG20B, GOLGB1, RAVER2, SNU13, ESRP1, EXOSC9, H1-3, PPIA, HNRNPUL2, DDX56, PDIA6, RAN, LBR, NOC2L, NGRN, RPL35A,
DIS3, PLEC, SNRNP35, PPP1CC, ILF3, MAK16, SUGP2, HSD17B10, LMNA, AFF2, DDX28, H3C14, DDX17, GTPBP10, GPATCH4, POLRMT, CCDC9, PA2G4, WDR36, ASS1, SRPRA, A1CF, ANXA11, SF3B1, DDX21,
BTF3, UTP18, CNOT1, CAPZA1, MRPS18C, PPRC1, DUSP11, HINT1, SNRNP200, RADX, RPL30, DNTTIP2, C4BPA, NOC3L, DDX5, SPEN, ZFR, MRPL32, AKR1A1, AATF, APEX1, ESRP2, SNRPF, RPL17, TFB1M,
CKB, USP7, CPT1A, GNL3, PTPRF, RPL24, SF3A3, RALY, TCP1, NOL8, TXNL4B, PRP4K, PIN4, DHX15, FMC1-LUC7L2, DYNC1LI1, PUM3, ZC3H11A, ANXA2P2, ACIN1, FASTKD4, SLC7A5, NASP, RPL18, NUP42,
DCN, SRP14, LUC7L, HSP90B1, NUDC, RBM47, PELP1, COASY, FYTTD1, ANP32CP, RBM4, TRIP6, OASL, RPGR, FLNB, KHDRBS2, CPSF2, GPX4, BZW2, SLC3A2, PLRG1, MCM5, DDX27, HSPH1, ELAVL4,
SON, ZNHIT6, RARS1, FDPS, PRMT5, ROCK2, IARS1, NIT2, MRPS30, POLR1E, TSNAX, DLD, PSIP1, SNRPG, PSMA1, HSP90AA1, MRPL1, TLN1, RCC1L, ACAT1, TIA1, CIRBP, RAB10, CSTB, ARL6IP4,
DUSP14, ZRSR2, HNRNPH2, RPL23A, LSM4, RPS4X, PPIL3, JUN, EMG1, SF3A2, DNAJC17, CELF3, WDR43, KHDRBS1, RPL28, RPS24, AP2A1, TRMT1, CRKL, MAP4, NOMO2, STXBP1, PDIA3, SMN1, RRP12,
RPL14, FASTKD2, RPF1, C1QBP, SLBP, EXOSC6, WDR3, STRBP, HLTF, NOL7, FMC1, GEMIN6, RPL7, YWHAZ, MRPS14, DDX55, ATP5F1C, PSMA2, RRM1, ELAVL3, HSPE1, TOP2A, MGST3, RPS27A, ANKRD17,
NDUFV3, XRN1, ZCCHC9, ANKHD1, AQR, FLNA, SRRM2, LSM5, MRPL19, ALDOA, RPS15A, G3BP2, RRP8, PPIG, HSP90AB3P, H1-2, RPL22L1, RBM38, DDOST, NIP7, RPS7, FASTKD1, MRPL40, SUMO2, DIAPH1,
SRSF12, USP39, ILF2, EIF3G, ATXN2, SAFB, BCAS2, MBOAT7, CCT2, RBM28, ZC3H13, RPL3, EXOSC4, NNT, EED, GAR1, RPL6, RPL7A, TPR, PPARGC1A, THUMPD1, HARS2, RBFOX2, KYAT3, PSMB3,
MAGED2, MRPL27, FUS, RBMY1A1, NME2, MRPS11, SF3B2, SNURF, PABPC3, QKI, FARSA, AKR1C1, PRR3, YWHAE, SSBP3, ARPC4, HPRT1, GRN, RBMY1E, CSTF1, MYO18A, AKAP8L, CBX3, MCAT, PRPF38B,
HNRNPA2B1, RPS26, PRDX2, TPI1, HNRNPDL, RRP7A, STRAP, DHX30, TPT1P8, CCAR1, RPL36A, PPP1R9B, YWHAH, SLC25A11, SRFBP1, AKAP1, WDR75, ERI3, BICC1, PTDSS1, MRPS9, FASTKD5, SNRNP25, SRRM1, PRPF19,
DDX6, ZC3HAV1, RPP30, SRP54, UPF1, ZFP36L1, MTHFSD, RPL37A, GTF2E2, ZNF598, EXOSC10, RIDA, NME1, CTNNBL1, GOT2, ELAC2, RPL7L1, BST2, GSPT2, U2AF1L4, URB1, APOBEC3H, CHD3, CWC27, DKC1,
EIF1AY, CGGBP1, CLK1, CSDE1, NOP9, CHD2, CCDC86, SRSF2, RAMACL, TPT1, EIF4A3, LSG1, ZC3H4, CSRP1, PCBD1, BUD13, PPIL4, FIP1L1, KCTD12, RIMS1, MCM6, RP9, UTP14C, RPS9, SELENOH,
MKRN4P, SNTB2, EIF4G1, SNRNP70, LSM3, PPA1, SRP72, RBM33, PTRH1, GEMIN8, UBE2L5, S100A11, LARP1B, ABCD3, DHCR7, NVL, HKDC1, REPIN1, MTO1, PRPF38A, RALYL, RBM26, NAP1L4, HEATR6, TRMT2A,
DAZ2, RPS11, MRPL28, PTCD3, MEX3C, ZC3H7A, INTS6, MECP2, YTHDC2, VIRMA, RPS27, TUT4, NOLC1, RBM45, P4HB, EIF5AL1, WDR25, RAMAC, MRPS21, METAP2, PSMA7, CLNS1A, AKR1C3, FLYWCH2, MRPS5,
RBM7, RPLP0, PEBP1, EIF3B, MACF1, FNDC3B, ZRANB2, ELAVL1, RPS10, HNRNPL, CCAR2, DIDO1, XIRP1, NOVA1, SUPT5H, RPS13, PCID2, HMGB1, NOMO3, UTP6, UBE2O, LIN28B, PPIL1, SF1, RPS12,
GRB2, FAM120C, RBMY1D, ARHGEF1, PWP1, DEK, EIF3H, CANX, HSP90AB1, NPM1, TRNAU1AP, CCDC9B, FARSB, ZCCHC3, DNAJC8, ALDH6A1, FAM133B, RPSA, MRPS26, SNRPGP15, CCT6A, CPNE1, SAMSN1, UBFD1, NSUN5,
NUFIP2, PPIB, RSRC1, GTF2F1, YJU2, NOM1, NOP53, RBM6, GNL3L, PAFAH1B2, CD2BP2, ZC3H18, SECISBP2, STAU2, UBTF, HSPA1A, PABPC1, MRPL44, PNN, HELZ2, RPS19, PURA, RBM14-RBM4, TSFM, CSNK1E,
ARF1, CCDC137, SAMD4A, XPO5, SNRPE, APEH, RPL22, PUF60, ESF1, EIF2AK2, NOP56, HNRNPF

Set: PMC7733475-41525 2020 159 MOESM11 ESM.xlsx-all RBP genes-Supplementary Data 10 Differentially Expressed Genes Between The IR Clusters INSR
Study: PMC7733475
